Organism: Homo sapiens
Source: Orphanet rare diseases and associated genes

Associated genes (1):
- EXOSC2 (exosome component 2): disease-causing germline mutation(s), PMID:26843489

Disease: Retinitis pigmentosa-hearing loss-premature aging-short stature-facial dysmorphism syndrome
A rare genetic multiple congenital anomalies/dysmorphic syndrome characterized by developmental delay with mild intellectual disability, short stature, facial dysmorphism (such as sparse hair, high forehead, deep-set eyes, short and upslanting palpebral fissures, short nose, anteverted nares, wide nasal base with broad nasal tip and broad columella, long philtrum, thin upper lip, and low-set, posteriorly rotated ears), and variable onset of sensorineural hearing loss and retinitis pigmentosa. Additional features are other ocular anomalies, abnormalities of the fingers, hypothyroidism, and signs of premature aging. Brain imaging shows cerebellar atrophy and dysmyelination.
Identifier: ORPHA:494439
Parent terms: is a Malformation syndrome with short stature; is a Multiple congenital anomalies/dysmorphic syndrome-intellectual disability; is a Rare syndromic genetic deafness; is a Genetic multiple congenital anomalies/dysmorphic syndrome-intellectual disability; is a Rare disorder with progressive generalized retinal disorder as a major feature; is a Genetic malformation syndrome with short stature
